Disease: Leber congenital amaurosis
Species: Drosophila melanogaster
Database: Alliance of Genome Resources disease annotations
Description: A retinal disease that is characterized by nystagmus, sluggish or no pupillary responses, and severe vision loss or blindness.
Identifier: DOID:14791
Synonyms: congenital amaurosis of retinal origin; congenital retinal blindness; dysgenesis neuroepithelialis retinae; hereditary epithelial dysplasia of retina; hereditary retinal aplasia; heredoretinopathia congenitalis
Parent terms: is a physical disorder; is a retinal disease; is a Hereditary Eye Diseases
Child terms with annotated genes: Senior-Loken syndrome (4); Leber congenital amaurosis 19 (1); Leber congenital amaurosis 9 (1); Leber congenital amaurosis 2 (1); Leber congenital amaurosis 1 (1); Leber congenital amaurosis 8 (1); Leber congenital amaurosis 15 (1); Leber congenital amaurosis 5 (1); Leber congenital amaurosis 11 (1); Leber congenital amaurosis 10 (1); Leber congenital amaurosis 13 (4); Leber congenital amaurosis 4 (1); Leber congenital amaurosis 7 (1); retinitis pigmentosa 7 (1); Leber congenital amaurosis with early-onset deafness (1); spondyloepiphyseal dysplasia, sensorineural hearing loss, intellectual developmental disorder, and Leber congenital amaurosis (1)
Evidence codes: IEA electronic annotation

Associated genes (20):
- crb (crumbs): implicated via orthology, IEA based on CRB1 (Hsa) | implicated, CEA (crb<D88-3>) PMID:11850624; CEA (crb<11A22>|P{UAS-crb.T1283M}unspecified) PMID:28515229; CEA (crb<11A22>) PMID:11850624; 3 more
- naz (nazgul): implicated via orthology, IEA based on ENV9 (Sce)
- CG2065 (uncharacterized protein): implicated via orthology, IEA based on ENV9 (Sce)
- CG34357 (uncharacterized protein): implicated via orthology, IEA based on gucy2f (Dre)
- CG2070 (uncharacterized protein): implicated via orthology, IEA based on ENV9 (Sce)
- CG6652 (uncharacterized protein): implicated via orthology, IEA based on lca5 (Dre)
- Irk1 (Inwardly rectifying potassium channel 1): implicated via orthology, IEA based on kcnj13 (Dre)
- Rdh1 (Retinol dehydrogenase 1): implicated via orthology, IEA based on ENV9 (Sce)
- CG7675 (uncharacterized protein): implicated via orthology, IEA based on ENV9 (Sce)
- Wwox (WW domain containing oxidoreductase): implicated via orthology, IEA based on ENV9 (Sce)
- CCT2 (Chaperonin containing TCP1 subunit 2): implicated via orthology, IEA based on CCT2 (Sce), Cct2 (Mmu)
- Irk3 (Inwardly rectifying potassium channel 3): implicated via orthology, IEA based on kcnj13 (Dre)
- CG11200 (uncharacterized protein): implicated via orthology, IEA based on ENV9 (Sce)
- sdt (stardust): implicated via orthology, IEA based on Pals1 (Mmu)
- Cep290 (Centrosomal protein 290kDa): implicated via orthology, IEA based on cep290 (Dre)
- CG30495 (uncharacterized protein): implicated via orthology, IEA based on ENV9 (Sce)
- CG30491 (uncharacterized protein): implicated via orthology, IEA based on ENV9 (Sce)
- CG3842 (uncharacterized protein): implicated via orthology, IEA based on ENV9 (Sce)
- ck (crinkled): implicated via orthology, IEA based on MYO7A (Hsa)
- CG1847 (uncharacterized protein): implicated via orthology, IEA based on AIPL1 (Hsa)

Further genes annotated to more specific terms (11):
Tsp33B, CG45105, ras, ktub, oc, IFT54, betaTub56D, Nmnat, ninaB, Oseg6, Usp16-45
